Gene list: TG(24:0/20:4(8Z,11Z,14Z,17Z)/22:5(7Z,10Z,13Z,16Z,19Z))
Species: Homo sapiens
Database: Harmonizome dataset HMDB Metabolites of Enzymes
Link: http://www.hmdb.ca/metabolites/HMDB47626
Set type: metabolite
Association: protein-metabolite associations by manual literature curation
Measurement: association by literature curation

Genes (34):
DGAT1, APOB, MTTP, LPL, PNLIPRP1, PLB1, LIPE, LIPG, APOC3, PNPLA4, CPT2, PNPLA3, SLC27A1, CPT1B, CEL, CPT1A, MOGAT2, CETP, MOGAT1, LIPC, CES1, APOA5, CD36, LIPA, DGAT2,
APOA1, PNLIPRP2, LIPF, APOE, MGLL, MOGAT3, APOA4, P4HB, PNLIP
